Blake's pouch cyst
Homo sapiens, Human Phenotype Ontology gene annotations

The presence of an upwardly displaced normal cerebellar vermis, normal appearance of the fastigium, tentorium and size of the cisterna magna.

Identifier: HP:0033140
Parent terms: is a Abnormal posterior cranial fossa morphology

Genes with this phenotype in their diseases (1):
- PPFIBP1 (PPFIB scaffold protein 1): neurodevelopmental disorder with seizures, microcephaly, and brain abnormalities (OMIM:620024, 1/14)
